Organism: Homo sapiens
Source: Harmonizome
Statements describing functions of genes distilled from biomedical publications

## bcl11axl
Genes: BCL11A, BCL6, RAG1, RAG2

## chd1ltctpcdc25ccdk1
Genes: CHD1L, TPT1

## nab2ex4stat6ex23
Genes: NAB2, STAT6

## antrodia
Genes: NFE2L2, NFKB1

## kiaa1542
Genes: ITGAM, PHRF1, PXK

## nf1deficient
Genes: NF1, TGFB1

## gp130jak1
Genes: IL6ST, JAK1

## patinets
Genes: BEST1, SHH, SIX3, ZIC2

## tcii
Genes: CD320, TCN2

## hav
Genes: CD38, HAVCR2, SSB

## apoptotis
Genes: BCL2, FAS, TP53, TRAP1

## hsp27dependent
Genes: HSPB1, HSPB2, MAPK14, PSIP1, STAT1

## hdm2induced
Genes: AURKA, MDM2, RPL23, TP53

## hba1c95
Genes: HBA1, HBA2

## il28brelated
Genes: CXCL10, IFNL3

## cab
Genes: GRP, TNFRSF8

## lys27h3
Genes: BRCA1, MKI67, VIM

## kir34
Genes: KCNJ3, KCNJ5

## vwm
Genes: EIF2B1, EIF2B4

## caph
Genes: CASP3, NCAPH

## triglycine
Genes: ARL4A, ARL4C, ARL4D, CYTH2

## zasp
Genes: LDB3, TJP2

## nrf2inrf2
Genes: KEAP1, NFE2L2

## clostridial
Genes: CLTC, DEFA1, DEFA3, DEFA5, VAMP2

## abcg58
Genes: ABCG5, ABCG8

## pointofcare
Genes: CYP2C19, IGFBP1, KLK3, TNNI3, UGT1A1

## r872x
Genes: EIF2AK3, EIF2S1, PKD2

## alkbh2catalyzed
Genes: ALKBH2, MPG

## tnftnfr1
Genes: CREB1, TNF

## rs5128
Genes: APOA1, APOC3


Collection: GeneRIF Biological Term Annotations
